Organism: Mus musculus
Source: Mouse Genome Informatics, Mammalian Phenotype annotations of single-gene genotypes

Genes whose perturbation gives this phenotype (27):
- Mypn (myopalladin): Mypn<tm1.1Epu>/Mypn<+> PMID:25541130
- Des (desmin): Des<tm1.1Ccrs>/Des<tm1.1Ccrs> PMID:25394388; Des<tm1.1Ccrs>/Des<+> PMID:25394388
- Cacna1d (calcium channel, voltage-dependent, L type, alpha 1D subunit): Cacna1d<tm1Jst>/Cacna1d<tm1Jst> PMID:10929716
- Tbx5 (T-box 5): Tbx5<tm1.1Jse>/Tbx5<+> PMID:16870172; Tbx5<tm1.1Jse>/Tbx5<+> PMID:11572777
- Nkx2-5 (NK2 homeobox 5): Nkx2-5<tm1Siz>/Nkx2-5<+> PMID:15085192; Nkx2-5<tm1.1Burg>/Nkx2-5<+> PMID:28302382; Nkx2-5<tm1.1Hkas>/Nkx2-5<+> PMID:26226998
- Slc30a5 (solute carrier family 30 (zinc transporter), member 5): Slc30a5<tm1Ynak>/Slc30a5<tm1Ynak> PMID:12095919
- Erbb2 (erb-b2 receptor tyrosine kinase 2): Erbb2<l11Jus8>/Erbb2<l11Jus8> PMID:25269082
- Mto1 (mitochondrial tRNA translation optimization 1): Mto1<Gt(G019A03)Wrst>/Mto1<Gt(G019A03)Wrst> PMID:25506927
- Srsf5 (serine and arginine-rich splicing factor 5): Srsf5<em1Nju>/Srsf5<em1Nju> PMID:34622152
- Kcna1 (potassium voltage-gated channel, shaker-related subfamily, member 1): Kcna1<tm1Tem>/Kcna1<tm1Tem> PMID:20392939
- Xirp2 (xin actin-binding repeat containing 2): Xirp2<tm1Jl>/Xirp2<tm1Jl> PMID:29306897
- Lemd2 (LEM domain containing 2): Lemd2<em1Eno>/Lemd2<em1Eno> PMID:36377660
- Rangrf (RAN guanine nucleotide release factor): Rangrf<tm1.1Tke>/Rangrf<tm1.1Tke> PMID:35533905
- Mecp2 (methyl CpG binding protein 2): Mecp2<tm1.1Bird>/Y PMID:28159985; Mecp2<tm1.1Bird>/Mecp2<+> PMID:28159985; Mecp2<tm2Bird>/Y PMID:28159985
- Mir208a (microRNA 208a): Mir208a<tm1.1Dzw>/Mir208a<tm1.1Dzw> PMID:19726871
- Ctsl (cathepsin L): Ctsl<tm1Cptr>/Ctsl<tm1Cptr> PMID:11972068
- Rxra (retinoid X receptor alpha): Rxra<tm1Rev>/Rxra<tm1Rev> PMID:7638202
- Ryr2 (ryanodine receptor 2, cardiac): Ryr2<tm1Slh>/Ryr2<+> PMID:27482086
- Dmpk (dystrophia myotonica-protein kinase): Dmpk<tm1Rdd>/Dmpk<tm1Rdd> PMID:10021468; Dmpk<tm1Rdd>/Dmpk<+> PMID:10021468
- Senp2 (SUMO/sentrin specific peptidase 2): Senp2<tm1Eyeh>/Senp2<tm1Eyeh> PMID:25189211
- Lamp2 (lysosomal-associated membrane protein 2): Lamp2<tm1.2Ces>/Y PMID:34459252
- Scn5a (sodium channel, voltage-gated, type V, alpha): Scn5a<tm3(SCN5A*)Rdn>/Scn5a<tm3(SCN5A*)Rdn> PMID:21824921; Scn5a<tm1Clhh>/Scn5a<+> PMID:22287583; Scn5a<tm1.1Iba>/Scn5a<+> PMID:30144447; 2 more
- Chchd10 (coiled-coil-helix-coiled-coil-helix domain containing 10): Chchd10<em3Dpn>/Chchd10<em3Dpn> PMID:35700042
- Tbx3 (T-box 3): Tbx3<tm1.1Moon>/Tbx3<tm2Moon> PMID:22203979; Tbx3<tm2.1Moon>/Tbx3<tm2.1Moon> PMID:22203979; Tbx3<tm3.2Moon>/Tbx3<tm3.2Moon> PMID:22203979
- Sp4 (trans-acting transcription factor 4): Sp4<tm1Krc>/Sp4<tm1Krc> PMID:11007485
- Akap10 (A kinase anchor protein 10): Akap10<Gt(RRC139)Byg>/Akap10<Gt(RRC139)Byg> PMID:17485678
- Epha3 (Eph receptor A3): Epha3<tm1Abn>/Epha3<tm1Abn> PMID:17046737

Phenotype: atrioventricular block
a partial or complete obstruction of the impulse that originates in the atria or sinoatrial node from reaching or transmitting through the atrioventricular node to the ventricles
Identifier: MP:0010519
Synonyms: AV block
Parent terms: is a abnormal atrioventricular node conduction; is a heart block
